Organism: Saccharomyces cerevisiae S288C
Source: Gene Ontology annotations
Aspect: biological process
Evidence codes: IEA electronic annotation; IMP mutant phenotype

Genes annotated directly (1):
- TAT1 (amino acid transporter TAT1): involved in, IMP PMID:7523855

Genes annotated directly: involved in, IEA (6):
AVT5, AVT7, AVT4, AVT1, AVT6, AVT3

GO term: tyrosine transport
The directed movement of tyrosine, 2-amino-3-(4-hydroxyphenyl)propanoic acid, into, out of or within a cell, or between cells, by means of some agent such as a transporter or pore.
Identifier: GO:0015828
Parent terms: is a aromatic amino acid transport; is a L-amino acid transport
